Organism: Rattus norvegicus
Source: Rat Genome Database disease ontology annotations
Further genes annotated only to more specific terms: 5693
Evidence codes: ISO sequence orthology

Genes annotated directly (1):
- Bap1 (BRCA1 associated deubiquitinase 1): ISO from CTD PMID:21874003

Disease: Nevi and Melanomas
A collective term for the various types of nevi and melanomas.
Identifier: DOID:9005825
Parent terms: is a Neoplasms by Histologic Type
Child terms with annotated genes: melanoma (5678); Nevus (66)
